# SP2 (Sp2 transcription factor) (part 6 of 6)

Organism: Homo sapiens
Source: GTRD 20.06
Method: at least one ChIP-seq meta-cluster of the factor in the promoter, -1000 to +100 bp from the transcription start site

Bound genes, continued:
SNU13, SNUPN, SNW1, SNX1, SNX10-AS1, SNX11, SNX12, SNX13, SNX14, SNX15, SNX16, SNX17, SNX19, SNX2, SNX21, SNX22, SNX24, SNX25, SNX27, SNX29, SNX3, SNX30, SNX30-DT, SNX32, SNX33,
SNX4, SNX5, SNX6, SNX7, SNX8, SNX9, SOAT1, SOBP, SOCS1, SOCS2, SOCS2-AS1, SOCS3, SOCS3-DT, SOCS4, SOCS5, SOCS6, SOCS7, SOD1, SOD2, SON, SORBS1, SORBS3, SORD, SORT1, SOS1,
SOS2, SOST, SOWAHA, SOWAHB, SOWAHC, SOWAHD, SOX12, SOX13, SOX18, SOX2, SOX2-OT, SOX21, SOX21-AS1, SOX6, SOX7, SOX8, SOX9, SOX9-AS1, SP1, SP110, SP2, SP3, SP4, SP5, SP6,
SP7, SP8, SP9, SPA17, SPACA5, SPACA6, SPACA9, SPAG1, SPAG16, SPAG17, SPAG4, SPAG5, SPAG7, SPAG8, SPAG9, SPAST, SPATA1, SPATA12, SPATA13, SPATA17, SPATA2, SPATA20, SPATA24, SPATA2L, SPATA33,
SPATA4, SPATA6, SPATA6L, SPATA7, SPATC1L, SPATS2, SPATS2L, SPC24, SPC25, SPCS1, SPCS2, SPCS3, SPCS3-AS1, SPDL1, SPDYC, SPECC1, SPECC1-DT, SPECC1L, SPECC1L-ADORA2A, SPEF2, SPEG, SPEN, SPEN-AS1, SPESP1, SPG11,
SPG21, SPHK1, SPHK2, SPI1, SPICE1, SPIDR, SPIN1, SPIN2B, SPIN3, SPIN4, SPINDOC, SPINK2, SPINT1, SPINT1-AS1, SPINT2, SPIRE1, SPIRE2, SPMAP2L, SPMIP4, SPMIP6, SPMIP8, SPNS1, SPNS2, SPOCD1, SPOP,
SPOPL, SPOUT1, SPPL2A, SPPL2B, SPPL3, SPR, SPRED1, SPRED2, SPRED3, SPRING1, SPRTN, SPRY1, SPRY2, SPRY3, SPRY4, SPRYD3, SPRYD4, SPRYD7, SPSB1, SPSB3, SPSB4, SPTAN1, SPTB, SPTBN1, SPTBN4,
SPTLC1, SPTLC2, SPTSSA, SPTSSB, SPTY2D1, SPX, SQLE, SQLE-DT, SQOR, SQSTM1, SRA1, SRBD1, SRC, SRCAP, SRCAP-AS1, SRCIN1, SRD5A1, SRD5A3, SRD5A3-AS1, SREBF1, SREBF2, SREK1, SREK1IP1, SRF, SRFBP1,
SRGAP1, SRGAP2, SRGAP2B, SRGAP2C, SRGAP3, SRI, SRM, SRMS, SRP14, SRP14-DT, SRP19, SRP54, SRP68, SRP72, SRP9, SRPK1, SRPK2, SRPK3, SRPRA, SRPRB, SRPX, SRR, SRRD, SRRM1, SRRM2,
SRRM2-AS1, SRRM3, SRRM5, SRRT, SRSF1, SRSF10, SRSF11, SRSF2, SRSF3, SRSF4, SRSF5, SRSF6, SRSF7, SRSF8, SRSF9, SRXN1, SS18, SS18L1, SS18L2, SSB, SSBP1, SSBP2, SSBP3, SSBP4, SSC4D,
SSC5D, SSH1, SSH2, SSH3, SSNA1, SSPN, SSR1, SSR2, SSR3, SSR4, SSR4P1, SSRP1, SSTR2, SSTR5, SSTR5-AS1, SSU72, SSU72-AS1, SSX1, SSX2IP, ST13, ST20, ST20-MTHFS, ST3GAL1, ST3GAL2, ST3GAL3,
ST3GAL4, ST3GAL5, ST3GAL6, ST6GAL1, ST6GAL2, ST6GALNAC2, ST6GALNAC3, ST6GALNAC4, ST6GALNAC6, ST7-OT4, ST7L, ST8SIA2, ST8SIA4, ST8SIA5, ST8SIA5-DT, ST8SIA6, STAC, STAC2, STAG1, STAG1-DT, STAG2, STAG3, STAG3L3, STAG3L4, STAG3L5P,
STAM2, STAMBP, STAMBPL1, STAP2, STARD10, STARD13, STARD3, STARD3NL, STARD4, STARD5, STARD6, STARD7, STARD8, STARD9, STAT1, STAT2, STAT3, STAT4, STAT6, STAU1, STAU2, STBD1, STC2, STEAP2, STEAP2-AS1,
STEAP3, STEEP1, STIL, STIM1, STIM1-AS1, STIM2, STIM2-AS1, STIMATE, STIMATE-MUSTN1, STING1, STIP1, STK10, STK11, STK11IP, STK16, STK17A, STK17B, STK24, STK25, STK26, STK3, STK32A, STK32B, STK32C, STK33,
STK35, STK36, STK38, STK38L, STK4, STK4-DT, STK40, STKLD1, STMN1, STMN3, STMN4, STMND1, STMP1, STN1, STOM, STOML1, STOML2, STON1, STON1-GTF2A1L, STON2, STOX2, STPG1, STPG2, STRA6, STRADA,
STRADB, STRAP, STRBP, STRC, STRIP2, STRN, STRN3, STRN4, STT3A, STT3A-AS1, STT3B, STUB1, STUB1-DT, STUM, STX10, STX11, STX12, STX16, STX16-NPEPL1, STX17, STX18, STX18-AS1, STX1A, STX1B, STX2,
STX3, STX4, STX5, STX5-DT, STX6, STX7, STX8, STXBP1, STXBP2, STXBP3, STXBP4, STXBP5, STXBP5-AS1, STXBP5L, STYK1, STYX, STYXL1, STYXL2, SUB1, SUCLA2, SUCLA2-AS1, SUCLG2, SUCLG2-DT, SUCO, SUDS3,
SUFU, SUGCT, SUGP1, SUGP2, SUGT1, SUGT1-DT, SUGT1P1, SUGT1P3, SUGT1P4-STRA6LP, SUGT1P4-STRA6LP-CCDC180, SULF1, SULF2, SULT1A1, SULT2B1, SULT6B1, SUMF2, SUMO1, SUMO2, SUMO2P12, SUMO3, SUN1, SUN2, SUOX, SUPT16H, SUPT20H,
SUPT3H, SUPT4H1, SUPT5H, SUPT6H, SUPT7L, SUPV3L1, SURF1, SURF2, SURF4, SUSD1, SUSD2, SUSD4, SUSD5, SUSD6, SUV39H1, SUV39H2, SUZ12, SV2A, SV2B, SV2C, SVBP, SVIP, SVOP, SWAP70, SWI5,
SWSAP1, SWT1, SYAP1, SYBU, SYCE1L, SYCE2, SYCE3, SYCN, SYCP2, SYCP2L, SYDE1, SYDE2, SYF2, SYK, SYMPK, SYN2, SYN3, SYNC, SYNCRIP, SYNDIG1, SYNDIG1L, SYNE1, SYNE2, SYNE3-AS1, SYNE4,
SYNGAP1, SYNGR1, SYNGR2, SYNGR3, SYNGR4, SYNJ1, SYNJ2, SYNJ2BP, SYNJ2BP-COX16, SYNM, SYNPO, SYNPO2, SYNRG, SYP, SYPL1, SYPL2, SYS1, SYS1-DBNDD2, SYT1, SYT11, SYT12, SYT14, SYT17, SYT2, SYT3,
SYT5, SYT6, SYT9, SYTL1, SYTL2, SYTL4, SYVN1, SZRD1, SZT2, TAB1, TAB2, TAB3, TAC1, TACC1, TACC2, TACC3, TACO1, TACR2, TADA1, TADA2A, TADA2B, TADA3, TAF1, TAF10, TAF11,
TAF12, TAF13, TAF15, TAF1A, TAF1A-AS1, TAF1B, TAF1C, TAF1D, TAF2, TAF3, TAF4, TAF4B, TAF5, TAF5L, TAF6, TAF6L, TAF7, TAF8, TAF9, TAF9B, TAFA2, TAFA4, TAFAZZIN, TAGAP-AS1, TAGLN2,
TAL1, TALDO1, TAMALIN, TAMM41, TANC1, TANGO2, TANGO6, TANK, TAOK1, TAOK2, TAOK3, TAP1, TAPBP, TAPBPL, TARBP2, TARS1, TARS2, TAS1R1, TASOR, TASOR2, TASP1, TAT-AS1, TATDN1, TATDN2, TATDN3,
TAX1BP1, TAX1BP1-AS1, TAX1BP3, TBC1D1, TBC1D10A, TBC1D10B, TBC1D12, TBC1D13, TBC1D14, TBC1D15, TBC1D16, TBC1D17, TBC1D19, TBC1D2, TBC1D20, TBC1D22A, TBC1D22B, TBC1D23, TBC1D24, TBC1D25, TBC1D2B, TBC1D30, TBC1D31, TBC1D4, TBC1D5,
TBC1D8, TBC1D8-AS1, TBC1D8B, TBC1D9, TBC1D9B, TBCA, TBCB, TBCC, TBCCD1, TBCD, TBCEL, TBCK, TBK1, TBKBP1, TBL1X, TBL1XR1, TBL2, TBL3, TBP, TBPL1, TBX18, TBX2, TBX20, TBX3, TBX6,
TBXA2R, TBXAS1, TBXT, TC2N, TCAF1, TCAIM, TCAP, TCEA1, TCEA2, TCEAL8, TCEAL9, TCEANC, TCEANC2, TCERG1, TCF12, TCF15, TCF19, TCF24, TCF25, TCF3, TCF4, TCF7, TCF7L1, TCF7L1-IT1, TCF7L2,
TCFL5, TCHP, TCIRG1, TCN2, TCOF1, TCP1, TCP11L1, TCP11L2, TCTA, TCTN1, TCTN2, TCTN3, TDG, TDH, TDH-AS1, TDP1, TDP2, TDRD12, TDRD3, TDRD7, TDRKH, TDRKH-AS1, TDRP, TEAD1, TEAD2,
TEAD3, TEAD4, TEC, TECPR1, TECPR2, TECR, TEDC1, TEDC2, TEDC2-AS1, TEF, TEFM, TEKT1, TEKT2, TEKT3, TEKTIP1, TELO2, Telomerase-vert, TEN1, TEN1-CDK3, TENM3, TENM4, TENT2, TENT4A, TENT4B, TENT5A,
TENT5B, TENT5C, TENT5C-DT, TEP1, TEPSIN, TERC, TERF1, TERF2, TES, TESK1, TESK2, TESMIN, TET1, TET2, TET3, TEX10, TEX14, TEX2, TEX22, TEX261, TEX264, TEX30, TEX38, TEX54, TEX9,
TFAM, TFAP2A, TFAP2C, TFAP2E-AS1, TFAP4, TFB1M, TFB2M, TFCP2, TFCP2L1, TFDP1, TFDP2, TFE3, TFEB, TFG, TFIP11, TFIP11-DT, TFPI2, TFPT, TFR2, TFRC, TGDS, TGFA, TGFB1, TGFB1I1, TGFB2,
TGFB3, TGFBR1, TGFBR2, TGFBR3, TGFBR3L, TGIF1, TGIF2, TGIF2-RAB5IF, TGM2, TGOLN2, TGS1, THADA, THAP1, THAP10, THAP11, THAP12, THAP2, THAP3, THAP4, THAP5, THAP6, THAP7, THAP7-AS1, THAP8, THAP9,
THAP9-AS1, THBD, THBS1, THBS3, THBS3-AS1, THBS4, THEM4, THEM6, THEMIS2, THG1L, THNSL1, THNSL2, THOC1, THOC2, THOC5, THOC6, THOC7, THOP1, THPO, THRA, THRAP3, THRB, THSD1, THSD4, THTPA,
THUMPD1, THUMPD3, THUMPD3-AS1, THYN1, TIA1, TIAL1, TIAM1, TIAM1-AS1, TIAM2, TICAM1, TICAM2, TICRR, TIFA, TIGAR, TIGD1, TIGD2, TIGD3, TIGD4, TIGD5, TIGD6, TIGD7, TIMCC, TIMELESS, TIMM10, TIMM10B,
TIMM13, TIMM17A, TIMM17B, TIMM21, TIMM22, TIMM23, TIMM23B, TIMM29, TIMM44, TIMM50, TIMM8A, TIMM8B, TIMM9, TIMMDC1, TIMP1, TIMP2, TIMP3, TINAGL1, TINCR, TINF2, TIPARP, TIPE1, TIPE2, TIPE3, TIPIN,
TIPRL, TIRAP, TIRAP-AS1, TJAP1, TJP1, TJP2, TJP3, TK1, TK2, TKFC, TKT, TLCD1, TLCD2, TLCD3A, TLCD3B, TLCD5, TLE1, TLE1-DT, TLE2, TLE3, TLE4, TLE5, TLE6, TLK1, TLK2,
TLL2, TLN1, TLNRD1, TLR5, TLX1, TLX1NB, TLX3, TM2D1, TM2D2, TM2D3, TM4SF19-AS1, TM6SF1, TM6SF2, TM7SF2, TM7SF3, TM9SF1, TM9SF2, TM9SF3, TM9SF4, TMA16, TMA7, TMBIM1, TMBIM4, TMBIM6, TMC4,
TMC6, TMC7, TMCC1, TMCC1-DT, TMCC2, TMCC3, TMCO1, TMCO4, TMCO6, TMED1, TMED10, TMED2, TMED3, TMED4, TMED5, TMED7, TMED7-TICAM2, TMED9, TMEFF1, TMEFF2, TMEM100, TMEM101, TMEM102, TMEM105, TMEM106C,
TMEM107, TMEM108, TMEM109-DT, TMEM11, TMEM11-DT, TMEM115, TMEM116, TMEM117, TMEM120A, TMEM120B, TMEM121, TMEM121B, TMEM123, TMEM123-DT, TMEM126A, TMEM126B, TMEM127, TMEM128, TMEM129, TMEM130, TMEM131, TMEM131L, TMEM132A, TMEM132B, TMEM132D,
TMEM132E-DT, TMEM134, TMEM135, TMEM138, TMEM141, TMEM143, TMEM144, TMEM145, TMEM147, TMEM147-AS1, TMEM14A, TMEM14B, TMEM14B-DT, TMEM14C, TMEM150A, TMEM150C, TMEM151A, TMEM151B, TMEM158, TMEM160, TMEM161A, TMEM161B, TMEM161B-DT, TMEM163, TMEM164,
TMEM165, TMEM167A, TMEM167B, TMEM167B-DT, TMEM169, TMEM170A, TMEM170B, TMEM171, TMEM175, TMEM176A, TMEM176B, TMEM177, TMEM178B, TMEM179B, TMEM18, TMEM18-DT, TMEM181, TMEM182, TMEM183A, TMEM184A, TMEM184B, TMEM184C, TMEM185A, TMEM185B, TMEM186,
TMEM187, TMEM191A, TMEM191B, TMEM191C, TMEM192, TMEM198, TMEM198B, TMEM200A, TMEM200B, TMEM201, TMEM203, TMEM205, TMEM208, TMEM209, TMEM210, TMEM216, TMEM217, TMEM218, TMEM219, TMEM220, TMEM221, TMEM222, TMEM223, TMEM229A, TMEM230,
TMEM231, TMEM232, TMEM234, TMEM237, TMEM238, TMEM242, TMEM243, TMEM245, TMEM25, TMEM250, TMEM253, TMEM254, TMEM255A, TMEM255B, TMEM256, TMEM258, TMEM259, TMEM26, TMEM260, TMEM263, TMEM263-DT, TMEM267, TMEM268, TMEM278, TMEM30A-DT,
TMEM33, TMEM35B, TMEM37, TMEM38A, TMEM38B, TMEM39A, TMEM39B, TMEM41A, TMEM41B, TMEM42, TMEM43, TMEM44, TMEM45A, TMEM45B, TMEM47, TMEM50A, TMEM50B, TMEM51, TMEM51-AS1, TMEM52, TMEM53, TMEM54, TMEM59, TMEM59L, TMEM60,
TMEM62, TMEM63A, TMEM63B, TMEM63C, TMEM64, TMEM65, TMEM67, TMEM68, TMEM69, TMEM70, TMEM72-AS1, TMEM74, TMEM74B, TMEM79, TMEM86A, TMEM87A, TMEM87B, TMEM8B, TMEM9, TMEM91, TMEM92, TMEM94, TMEM97, TMEM98, TMEM9B,
TMF1, TMLHE, TMOD1, TMOD2, TMOD3, TMPO, TMPO-AS1, TMPOP2, TMPPE, TMPRSS3, TMPRSS9, TMSB10, TMSB15B, TMSB4X, TMSB4XP4, TMT1B, TMTC1, TMTC2, TMTC3, TMTC4, TMUB1, TMUB2, TMX1, TMX2, TMX2-CTNND1,
TMX3, TMX4, TNC, TNFAIP1, TNFAIP2, TNFAIP3, TNFAIP8, TNFRSF10B, TNFRSF10B-AS1, TNFRSF10D, TNFRSF12A, TNFRSF13C, TNFRSF14, TNFRSF18, TNFRSF19, TNFRSF1A, TNFRSF21, TNFRSF4, TNFRSF6B, TNFSF12, TNFSF12-TNFSF13, TNFSF13, TNFSF9, TNIK, TNIP1,
TNIP2, TNK1, TNK2, TNKS, TNKS2, TNKS2-DT, TNNC1, TNNC2, TNNI3, TNNT1, TNPO1, TNPO2, TNPO3, TNRC18, TNRC6A, TNRC6B, TNRC6C, TNS1, TNS2, TNS2-AS1, TNXB, TOB1, TOB1-AS1, TOB2, TOE1,
TOGARAM1, TOLLIP, TOLLIP-DT, TOM1, TOM1L1, TOM1L2, TOMM20, TOMM22, TOMM34, TOMM40, TOMM40L, TOMM5, TOMM6, TOMM70, TONSL, TOP1, TOP1MT, TOP2A, TOP2B, TOP3A, TOP3B, TOP6BL, TOPBP1, TOPORS, TOR1A,
TOR1AIP1, TOR1AIP2, TOR1B, TOR2A, TOR3A, TOX2, TOX3, TOX4, TP53, TP53BP1, TP53BP2, TP53I11, TP53I13, TP53I3, TP53INP1, TP53INP2, TP53RK, TP53TG1, TP53TG5, TP73, TPBG, TPBGL, TPCN1, TPCN2, TPD52,
TPD52L2, TPGS1, TPGS2, TPI1, TPI1P2, TPK1, TPM1, TPM2, TPM3, TPM3P9, TPM4, TPMT, TPP1, TPP2, TPPP, TPPP3, TPR, TPRA1, TPRG1L, TPRKB, TPRN, TPSB2, TPSD1, TPSG1, TPSP1,
TPSP2, TPST1, TPST2, TPT1, TPTEP1, TPX2, TRA2A, TRA2B, TRABD, TRABD-AS1, TRABD2B, TRADD, TRAF1, TRAF2, TRAF3IP2, TRAF3IP2-AS1, TRAF4, TRAF6, TRAF7, TRAFD1, TRAIP, TRAK1, TRAK2, TRAM1, TRAM2,
TRAM2-AS1, TRAP1, TRAPPC1, TRAPPC10, TRAPPC11, TRAPPC12, TRAPPC13, TRAPPC14, TRAPPC2, TRAPPC2B, TRAPPC2L, TRAPPC3, TRAPPC4, TRAPPC5, TRAPPC6A, TRAPPC6B, TRAPPC8, TRAPPC9, TRCR1, TRDMT1, TRERF1, TREX1, TREX2, TRG-AS1, TRGV7,
TRIAP1, TRIB1, TRIB2, TRIB3, TRIDDENT, TRIM11, TRIM13, TRIM14, TRIM15, TRIM16, TRIM2, TRIM21, TRIM23, TRIM24, TRIM25, TRIM26, TRIM27, TRIM28, TRIM3, TRIM32, TRIM33, TRIM35, TRIM36, TRIM37, TRIM38,
TRIM39, TRIM4, TRIM41, TRIM44, TRIM45, TRIM46, TRIM47, TRIM5, TRIM52, TRIM56, TRIM58, TRIM59, TRIM59-IFT80, TRIM6, TRIM6-TRIM34, TRIM62, TRIM65, TRIM67, TRIM68, TRIM69, TRIM7, TRIM8, TRIM9, TRIO, TRIOBP,
TRIP10, TRIP11, TRIP12, TRIP13, TRIP4, TRIP6, TRIQK, TRIR, TRMO, TRMT1, TRMT10A, TRMT10B, TRMT10C, TRMT11, TRMT112, TRMT13, TRMT1L, TRMT2A, TRMT2B, TRMT44, TRMT5, TRMT6, TRMT61A, TRMT9B, TRMU,
TRNAU1AP, TRNP1, TRNT1, TRO, TROAP, TRPA1, TRPC1, TRPC3, TRPC4, TRPM2, TRPM4, TRPM6, TRPM7, TRPT1, TRPV3, TRPV4, TRRAP, TRUB2, TSACC, TSC1, TSC2, TSC22D1, TSC22D1-AS1, TSC22D2, TSC22D3,
TSC22D4, TSEN15, TSEN34, TSEN54, TSFM, TSG101, TSGA10, TSHZ1, TSHZ2, TSHZ3, TSKU, TSKU-AS1, TSLIG1, TSLIG2, TSLIG3B, TSLIG3C, TSLP, TSN, TSNARE1, TSNAX, TSNAX-DISC1, TSNAX-DT, TSNAXIP1, TSPAN1, TSPAN10,
TSPAN12, TSPAN13, TSPAN14, TSPAN15, TSPAN17, TSPAN18, TSPAN19, TSPAN2, TSPAN3, TSPAN31, TSPAN33, TSPAN4, TSPAN5, TSPAN9, TSPYL1, TSPYL2, TSR1, TSR2, TSR3, TSSC2, TSSC4, TSSK3, TSSK6, TST, TSTD1,
TSTD2, TSTD3, TTBK1, TTBK2, TTC1, TTC12, TTC12-DT, TTC13, TTC14, TTC14-DT, TTC16, TTC17, TTC19, TTC21A, TTC21B, TTC23, TTC23L, TTC23L-AS1, TTC27, TTC28, TTC28-AS1, TTC29, TTC3, TTC31, TTC32,
TTC33, TTC36, TTC36-AS1, TTC38, TTC39A, TTC39B, TTC39C, TTC39C-AS1, TTC4, TTC41P, TTC5, TTC6, TTC7A, TTC9, TTC9-DT, TTC9B, TTC9C, TTF1, TTF2, TTI1, TTI2, TTK, TTL, TTLL1, TTLL10,
TTLL10-AS1, TTLL11, TTLL12, TTLL13, TTLL3, TTLL4, TTLL5, TTLL6, TTLL7, TTLL8, TTLL9, TTPAL, TTYH2, TTYH3, TUB, TUBA1A, TUBA1B, TUBA1C, TUBA3C, TUBA3FP, TUBA4A, TUBA8, TUBB, TUBB2A, TUBB2B,
TUBB3, TUBB4A, TUBB4B, TUBB6, TUBD1, TUBG1, TUBG2, TUBGCP2, TUBGCP3, TUBGCP4, TUBGCP5, TUBGCP6, TUFM, TUFT1, TUG1, TULP1, TULP3, TULP4, TUNAR, TUSC1, TUSC2, TUSC3, TUT1, TUT4, TUT7,
TVP23B, TVP23C, TVP23C-CDRT4, TWF1, TWF2, TWF2-DT, TWIST1, TWIST2, TWNK, TWSG1, TWSG1-DT, TXLNA, TXLNG, TXN, TXN2, TXNDC11, TXNDC12, TXNDC15, TXNDC16, TXNDC17, TXNDC5, TXNDC9, TXNIP, TXNL1, TXNL4A,
TXNL4B, TXNRD1, TXNRD2, TXNRD3, TYK2, TYMS, TYRO3, TYSND1, TYW1, TYW1B, TYW2, TYW5, TZMP1, U2AF1, U2AF1L4, U2AF2, U2SURP, U2SURP-AS1, U47924.2, UACA, UAP1, UAP1L1, UBA1, UBA2, UBA3,
UBA5, UBA52, UBA6, UBA6-DT, UBA7, UBAC1, UBAC2, UBAC2-AS1, UBALD1, UBALD2, UBAP1, UBAP2, UBAP2L, UBASH3B, UBB, UBC, UBE2A, UBE2B, UBE2C, UBE2D1, UBE2D2, UBE2D3, UBE2E1, UBE2E2-DT, UBE2E3,
UBE2F, UBE2F-SCLY, UBE2G1, UBE2G2, UBE2H, UBE2I, UBE2J1, UBE2J2, UBE2K, UBE2L3, UBE2L5, UBE2M, UBE2N, UBE2O, UBE2Q1, UBE2Q2, UBE2Q2P1, UBE2Q2P13, UBE2R2, UBE2R2-AS1, UBE2S, UBE2T, UBE2V1, UBE2V2, UBE2W,
UBE2Z, UBE3A, UBE3B, UBE3C, UBE3D, UBE4A, UBE4B, UBFD1, UBIAD1, UBL4A, UBL5, UBL7, UBL7-DT, UBLCP1, UBN1, UBN2, UBOX5, UBP1, UBQLN1, UBQLN1-AS1, UBQLN2, UBQLN4, UBR1, UBR2, UBR3,
UBR4, UBR5, UBR7, UBTD1, UBTD2, UBTF, UBXN1, UBXN11, UBXN2A, UBXN2B, UBXN4, UBXN6, UBXN7, UBXN7-AS1, UBXN8, UCHL1, UCHL1-DT, UCHL3, UCHL5, UCK1, UCK2, UCKL1, UCP2, UEVLD, UFC1,
UFD1, UFD1-AS1, UFL1, UFM1, UFSP1, UFSP2, UGCG, UGDH, UGDH-AS1, UGGT1, UGGT2, UGP2, UGT3A2, UGT8, UHMK1, UHRF1, UHRF2, UIMC1, ULBP1, ULBP2, ULBP3, ULK1, ULK2, ULK3, ULK4,
UMAD1, UMPS, UNC119, UNC119B, UNC13A, UNC13B, UNC13D, UNC45A, UNC50, UNC5A, UNC5B, UNC5B-AS1, UNC5C, UNC79, UNC80, UNC93B1, UNG, UNK, UNKL, UNKL-AS1, UPF1, UPF2, UPF3A, UPF3B, UPK2,
UPK3B, UPP1, UPP2, UPRT, UQCC1, UQCC2, UQCC3, UQCC4, UQCC5, UQCC6, UQCR10, UQCR11, UQCRB, UQCRC2, UQCRFS1-DT, UQCRH, UQCRQ, URAHP, URB1, URB2, URGCP, URGCP-MRPS24, URI1, URM1, UROD,
UROS, USB1, USE1, USF1, USF2, USF3, USH1G, USO1, USP1, USP10, USP11, USP12, USP13, USP14, USP15, USP16, USP18, USP19, USP2, USP2-AS1, USP20, USP21, USP22, USP24, USP25,
USP27X, USP27X-DT, USP28, USP3, USP30, USP31, USP32, USP33, USP34, USP34-DT, USP35, USP36, USP37, USP38, USP38-DT, USP39, USP4, USP40, USP41P, USP42, USP43, USP44, USP45, USP46, USP46-DT,
USP47, USP48, USP49, USP5, USP51, USP53, USP54, USP6NL, USP6NL-AS1, USP7, USP8, USP9X, USPL1, UST, UTF1, UTP11, UTP14A, UTP15, UTP18, UTP20, UTP23, UTP25, UTP3, UTP4, UTP6,
UTRN, UTS2B, UVRAG, UVSSA, UXS1, UXT, UXT-AS1, VAC14, VAMP1, VAMP2, VAMP3, VAMP4, VAMP7, VAMP8, VANGL1, VANGL2, VAPA, VAPB, VARS1, VARS2, VASH2, VASN, VASP, VAT1, VAV1,
VAV2, VAX2, VBP1, VCAN, VCF1, VCF2, VCL, VCP, VCPIP1, VCPKMT, VDAC1, VDAC2, VDAC3, VDR, VEGFA, VEGFB, VENTX, VEZF1, VEZT, VGF, VGLL2, VGLL3, VGLL4, VHL, VILL,
VIM, VIM-AS1, VIPAS39, VIPR1, VIPR2, VIRMA, VIRMA-DT, VKORC1, VKORC1L1, VLDLR, VLDLR-AS1, VMA12, VMA21, VMA22, VMAC, VMP1, VOPP1, VPS11, VPS13A, VPS13A-AS1, VPS13B, VPS13B-DT, VPS13C, VPS13D, VPS16,
VPS18, VPS25, VPS26A, VPS26B, VPS26C, VPS28, VPS29, VPS33A, VPS33B, VPS33B-DT, VPS35, VPS35L, VPS37A, VPS37B, VPS37C, VPS37D, VPS39, VPS45, VPS4A, VPS4B, VPS50, VPS51, VPS52, VPS53, VPS72,
VPS8, VPS9D1, VPS9D1-AS1, VRK1, VRK2, VRK3, VRTN, VSIG10, VSIG10L, VSIR, VSNL1, VSTM2A, VSTM2B, VSTM2B-DT, VSTM2L, VTA1, VTI1B, VTN, VTRNA1-1, VTRNA1-3, VWA1, VWA3B, VWA5B2, VWA7, VWA8,
VWA8-AS1, VWDE, WAC, WAPL, WAPL-DT, WARS1, WARS2, WARS2-AS1, WAS, WASF1, WASF2, WASF3, WASHC2A, WASHC2C, WASHC2FP, WASHC3, WASHC4, WASHC5, WASL, WASL-DT, WBP1, WBP11, WBP2, WBP4, WDCP,
WDFY2, WDFY3, WDFY3-AS2, WDHD1, WDPCP, WDR1, WDR11, WDR11-DT, WDR12, WDR13, WDR17, WDR18, WDR19, WDR20, WDR24, WDR25, WDR26, WDR27, WDR3, WDR31, WDR35, WDR35-DT, WDR36, WDR37, WDR38,
WDR4, WDR41, WDR43, WDR44, WDR45, WDR45B, WDR46, WDR47, WDR48, WDR5, WDR53, WDR54, WDR55, WDR59, WDR5B, WDR5B-DT, WDR6, WDR62, WDR7, WDR70, WDR73, WDR74, WDR75, WDR76, WDR77,
WDR81, WDR82, WDR83, WDR83OS, WDR87, WDR89, WDR90, WDR91, WDR93, WDSUB1, WDTC1, WEE1, WEE2-AS1, WFDC2, WFDC21P, WFDC3, WFS1, WHAMM, WHR1, WHRN, WIPF1, WIPF2, WIPF3, WIPI1, WIPI2,
WIZ, WLS, WNK1, WNK2, WNK3, WNK4, WNT1, WNT10A, WNT10B, WNT11, WNT16, WNT2B, WNT3A, WNT4, WNT5A, WNT5A-AS1, WNT5B, WNT6, WNT7A, WNT7B, WNT9A, WNT9B, WRAP53, WRAP73, WRN,
WRNIP1, WSB1, WSB2, WSCD2, WT1, WT1-AS, WTAP, WTIP, WWC1, WWC2, WWC2-AS2, WWOX, WWP1, WWP1-AS1, WWP2, WWTR1, WWTR1-AS1, XAB2, XBP1, XIAP, XIST, XK, XKR4, XKR5, XKR6,
XKR8, XKR9, XKRX, XNDC1N, XPA, XPC, XPNPEP1, XPNPEP3, XPO1, XPO4, XPO5, XPO6, XPO7, XPOT, XPR1, XRCC1, XRCC2, XRCC3, XRCC4, XRCC5, XRCC6, XRN1, XRN2, XRRA1, XTBD1,
XXYLT1, XYLB, XYLT2, YAE1, YAE1-DT, YAF2, YAP1, YAP1-DT, YARS1, YARS2, YBEY, YBX1, YBX2, YBX3, YDJC, YEATS2, YEATS4, YES1, YIF1A, YIF1B, YIPF1, YIPF2, YIPF3, YIPF4, YIPF5,
YIPF6, YIPF7, YJU2, YJU2B, YKT6, YLPM1, YME1L1, YOD1, YPEL1, YPEL2, YPEL3, YPEL3-DT, YPEL4, YPEL5, YRDC, YTHDC1, YTHDC2, YTHDF1, YTHDF2, YTHDF3, YWHAB, YWHAE, YWHAG, YWHAH, YWHAQ,
YWHAZ, YY1, YY1AP1, Y_RNA, Z82185.1, Z93241.1, Z93930.2, Z94721.1, Z95114.4, Z98752.4, Z99572.1, Z99774.1, Z99943.1, ZAR1L, ZBBX, ZBED1, ZBED11, ZBED3, ZBED3-AS1, ZBED4, ZBED5, ZBED5-AS1, ZBED6, ZBED8, ZBED8L,
ZBTB1, ZBTB10, ZBTB11, ZBTB11-AS1, ZBTB12, ZBTB14, ZBTB16, ZBTB17, ZBTB18, ZBTB2, ZBTB20, ZBTB21, ZBTB22, ZBTB24, ZBTB25, ZBTB26, ZBTB3, ZBTB32, ZBTB33, ZBTB34, ZBTB35, ZBTB37, ZBTB38, ZBTB39, ZBTB4,
ZBTB40, ZBTB41, ZBTB42, ZBTB43, ZBTB44, ZBTB44-DT, ZBTB45, ZBTB47, ZBTB48, ZBTB49, ZBTB5, ZBTB6, ZBTB7A, ZBTB7B, ZBTB7C, ZBTB8A, ZBTB8B, ZBTB9, ZC2HC1A, ZC2HC1C, ZC3H10, ZC3H11A, ZC3H12A, ZC3H12C, ZC3H13,
ZC3H14, ZC3H15, ZC3H18, ZC3H3, ZC3H4, ZC3H6, ZC3H7A, ZC3H7B, ZC3H8, ZC3HAV1, ZC3HC1, ZCCHC10, ZCCHC12, ZCCHC17, ZCCHC18, ZCCHC2, ZCCHC24, ZCCHC4, ZCCHC7, ZCCHC8, ZCCHC9, ZCRB1, ZCWPW1, ZCWPW2, ZDBF2,
ZDHHC11, ZDHHC12, ZDHHC13, ZDHHC14, ZDHHC16, ZDHHC17, ZDHHC18, ZDHHC2, ZDHHC20, ZDHHC21, ZDHHC22, ZDHHC23, ZDHHC24, ZDHHC3, ZDHHC4, ZDHHC5, ZDHHC7, ZDHHC8, ZDHHC8BP, ZDHHC9, ZEB1, ZEB1-AS1, ZEB2, ZEB2-AS1, ZER1,
ZFAND1, ZFAND2A, ZFAND2A-DT, ZFAND2B, ZFAND3, ZFAND3-DT, ZFAND4, ZFAND5, ZFAND6, ZFAS1, ZFAT, ZFC3H1, ZFHX2, ZFHX3-AS1, ZFHX4, ZFP1, ZFP14, ZFP28, ZFP28-DT, ZFP3, ZFP3-DT, ZFP30, ZFP36, ZFP36L1, ZFP36L2,
ZFP37, ZFP41, ZFP62, ZFP64, ZFP69, ZFP69B, ZFP82, ZFP90, ZFP91, ZFPL1, ZFPM1, ZFPM2, ZFR, ZFR2, ZFTA, ZFTRAF1, ZFX, ZFX-AS1, ZFYVE1, ZFYVE16, ZFYVE19, ZFYVE21, ZFYVE26, ZFYVE27, ZFYVE28,
ZFYVE9, ZGPAT, ZGRF1, ZHX1, ZHX1-C8orf76, ZHX2, ZHX3, ZIC1, ZIC2, ZIC3, ZIC5, ZIK1, ZKSCAN1, ZKSCAN2, ZKSCAN2-DT, ZKSCAN3, ZKSCAN4, ZKSCAN5, ZKSCAN8, ZMAT1, ZMAT2, ZMAT3, ZMAT4, ZMAT5, ZMIZ1,
ZMIZ1-AS1, ZMIZ2, ZMPSTE24, ZMYM1, ZMYM2, ZMYM3, ZMYM4, ZMYM5, ZMYM6, ZMYND10, ZMYND11, ZMYND12, ZMYND15, ZMYND19, ZMYND8, ZNF10, ZNF100, ZNF101, ZNF106, ZNF107, ZNF112, ZNF12, ZNF121, ZNF132, ZNF133,
ZNF134, ZNF136, ZNF138, ZNF14, ZNF140, ZNF141, ZNF142, ZNF143, ZNF143-AS1, ZNF146, ZNF148, ZNF155, ZNF16, ZNF160, ZNF165, ZNF169, ZNF17, ZNF174, ZNF175, ZNF18, ZNF180, ZNF181, ZNF182, ZNF184, ZNF189,
ZNF19, ZNF195, ZNF2, ZNF20, ZNF200, ZNF202, ZNF205, ZNF207, ZNF211, ZNF212, ZNF213, ZNF213-AS1, ZNF214, ZNF215, ZNF217, ZNF219, ZNF22-AS1, ZNF221, ZNF222, ZNF223, ZNF224, ZNF225, ZNF225-AS1, ZNF226, ZNF227,
ZNF229, ZNF23, ZNF230, ZNF230-DT, ZNF232, ZNF232-AS1, ZNF233, ZNF234, ZNF235, ZNF236, ZNF236-DT, ZNF239, ZNF24, ZNF248, ZNF25, ZNF25-DT, ZNF250, ZNF251, ZNF252P, ZNF253, ZNF254, ZNF256, ZNF257, ZNF26, ZNF260,
ZNF263, ZNF264, ZNF266, ZNF267, ZNF268, ZNF271P, ZNF273, ZNF274, ZNF276, ZNF277, ZNF28, ZNF280A, ZNF280B, ZNF280D, ZNF281, ZNF282, ZNF283, ZNF284, ZNF285, ZNF286A, ZNF286B, ZNF287, ZNF292, ZNF295-AS1, ZNF296,
ZNF3, ZNF30, ZNF300, ZNF302, ZNF304, ZNF311, ZNF316, ZNF318, ZNF319, ZNF320, ZNF321P, ZNF322, ZNF324, ZNF324B, ZNF326, ZNF329, ZNF331, ZNF333, ZNF334, ZNF335, ZNF337, ZNF337-AS1, ZNF33A, ZNF33B, ZNF34,
ZNF341-AS1, ZNF343, ZNF345, ZNF35, ZNF354A, ZNF354B, ZNF354C, ZNF358, ZNF362, ZNF365, ZNF367, ZNF37BP, ZNF382, ZNF383, ZNF384, ZNF385A, ZNF385B, ZNF391, ZNF394, ZNF395, ZNF396, ZNF397, ZNF398, ZNF407, ZNF407-AS1,
ZNF408, ZNF41, ZNF410, ZNF414, ZNF416, ZNF417, ZNF418, ZNF419, ZNF420, ZNF423, ZNF425, ZNF426, ZNF426-DT, ZNF428, ZNF429, ZNF43, ZNF430, ZNF431, ZNF432, ZNF433, ZNF433-AS1, ZNF436, ZNF436-AS1, ZNF438, ZNF44,
ZNF440, ZNF441, ZNF442, ZNF443, ZNF444, ZNF445, ZNF446, ZNF449, ZNF45, ZNF451, ZNF460, ZNF460-AS1, ZNF461, ZNF462, ZNF467, ZNF468, ZNF470, ZNF470-DT, ZNF471, ZNF473, ZNF473-AS1, ZNF473CR, ZNF48, ZNF480, ZNF483,
ZNF485, ZNF486, ZNF487, ZNF488, ZNF490, ZNF491, ZNF492, ZNF493, ZNF496, ZNF497, ZNF500, ZNF501, ZNF502, ZNF503, ZNF503-AS1, ZNF503-AS2, ZNF506, ZNF507, ZNF510, ZNF511, ZNF511-PRAP1, ZNF512, ZNF512B, ZNF513, ZNF514,
ZNF516, ZNF516-AS1, ZNF516-DT, ZNF517, ZNF518A, ZNF518B, ZNF519, ZNF521, ZNF524, ZNF525, ZNF526, ZNF527, ZNF528, ZNF528-AS1, ZNF529, ZNF529-AS1, ZNF530, ZNF536, ZNF540, ZNF542P, ZNF543, ZNF544, ZNF547, ZNF548, ZNF549,
ZNF550, ZNF551, ZNF552, ZNF554, ZNF555, ZNF556, ZNF557, ZNF558, ZNF559, ZNF559-ZNF177, ZNF561, ZNF561-AS1, ZNF562, ZNF563, ZNF564, ZNF565, ZNF566, ZNF566-AS1, ZNF567, ZNF568, ZNF569, ZNF56P, ZNF57, ZNF570, ZNF571,
ZNF572, ZNF573, ZNF574, ZNF575, ZNF576, ZNF579, ZNF580, ZNF581, ZNF582, ZNF582-DT, ZNF583, ZNF584, ZNF585A, ZNF585B, ZNF586, ZNF587, ZNF587B, ZNF593, ZNF593OS, ZNF594, ZNF594-DT, ZNF595, ZNF596, ZNF597, ZNF598,
ZNF599, ZNF600, ZNF605, ZNF606, ZNF606-AS1, ZNF607, ZNF608, ZNF609, ZNF610, ZNF611, ZNF613, ZNF616, ZNF619, ZNF620, ZNF621, ZNF622, ZNF623, ZNF624, ZNF625, ZNF626, ZNF627, ZNF628, ZNF629, ZNF630, ZNF638,
ZNF639, ZNF641, ZNF644, ZNF646, ZNF649, ZNF652, ZNF652-AS1, ZNF653, ZNF654, ZNF655, ZNF658, ZNF66, ZNF660, ZNF662, ZNF664, ZNF667, ZNF667-AS1, ZNF668, ZNF669, ZNF670, ZNF670-ZNF695, ZNF671, ZNF672, ZNF674, ZNF674-AS1,
ZNF675, ZNF677, ZNF678, ZNF680, ZNF681, ZNF682, ZNF684, ZNF687, ZNF687-AS1, ZNF688, ZNF689, ZNF691, ZNF691-DT, ZNF692, ZNF692-DT, ZNF695, ZNF696, ZNF697, ZNF699, ZNF7, ZNF70, ZNF700, ZNF701, ZNF703, ZNF704,
ZNF706, ZNF708, ZNF709, ZNF71, ZNF710, ZNF711, ZNF713, ZNF714, ZNF717, ZNF718, ZNF721, ZNF724, ZNF726, ZNF727, ZNF730, ZNF732, ZNF736, ZNF737, ZNF738, ZNF740, ZNF746, ZNF747, ZNF747-DT, ZNF749, ZNF75A,
ZNF75D, ZNF76, ZNF761, ZNF764, ZNF765, ZNF766, ZNF767P, ZNF768, ZNF77, ZNF771, ZNF772, ZNF773, ZNF774, ZNF775, ZNF776, ZNF778, ZNF778-DT, ZNF780A, ZNF780B, ZNF781, ZNF782, ZNF783, ZNF784, ZNF785, ZNF786,
ZNF787, ZNF789, ZNF79, ZNF790, ZNF790-AS1, ZNF791, ZNF792, ZNF793, ZNF793-AS1, ZNF799, ZNF8, ZNF8-DT, ZNF8-ERVK3-1, ZNF800, ZNF805, ZNF808, ZNF81, ZNF813, ZNF816, ZNF816-ZNF321P, ZNF821, ZNF823, ZNF826P, ZNF827, ZNF829,
ZNF83, ZNF830, ZNF833P, ZNF836, ZNF837, ZNF839, ZNF84, ZNF84-DT, ZNF841, ZNF843, ZNF845, ZNF85, ZNF852, ZNF853, ZNF860, ZNF862, ZNF865, ZNF875, ZNF876P, ZNF878, ZNF879, ZNF880, ZNF888, ZNF891, ZNF892,
ZNF90, ZNF91, ZNF92, ZNF93, ZNF98, ZNFX1, ZNG1A, ZNG1B, ZNG1E, ZNHIT1, ZNHIT2, ZNHIT3, ZNRD2, ZNRF1, ZNRF2, ZNRF3, ZNRF3-AS1, ZP3, ZPR1, ZRANB2, ZRANB2-DT, ZRANB3, ZRSR2, ZSCAN10, ZSCAN12,
ZSCAN16, ZSCAN16-AS1, ZSCAN18, ZSCAN2, ZSCAN20, ZSCAN21, ZSCAN22, ZSCAN23, ZSCAN25, ZSCAN26, ZSCAN29, ZSCAN30, ZSCAN31, ZSCAN32, ZSCAN5A, ZSCAN5A-AS1, ZSCAN9, ZSWIM1, ZSWIM3, ZSWIM4, ZSWIM6, ZSWIM7, ZSWIM8, ZSWIM9, ZWILCH,
ZWINT, ZXDC, ZYG11A, ZYG11B, ZYX, ZZEF1, ZZZ3
